# tremors

Organism: Rattus norvegicus
Source: Rat Genome Database, Mammalian Phenotype annotations

repetitive, cyclical movements of the body or a body part; usually involuntary, but can also manifest in response to an attempt at movement

Genes whose perturbation gives this phenotype (5):
- Atp2b3 (ATPase plasma membrane Ca2+ transporting 3): PMID:27013529
- Atrn (attractin): PMID:12379762; PMID:11209055
- Kcnn2 (potassium calcium-activated channel subfamily N member 2): PMID:28917524
- Plp1 (proteolipid protein 1): PMID:434110; PMID:2479544
- Tubb4a (tubulin, beta 4A class IVa): PMID:28393430

Identifier: MP:0000745
Synonyms: quivering; shaking; trembling; tremor
Parent terms: is a abnormal involuntary movement
